Organism: Homo sapiens
Source: ChEA3 tissue library, adipose
Content: genes co-expressed with the factor in samples of this tissue

Co-expressed genes (300):
BTBD10, ZCCHC4, SUV39H2, ALDH8A1, ZNF398, KCNIP4, ZNF85, GAPDHP33, AL353662.1, PARP4P2, VENTXP4, ZKSCAN4, SERPINE3, GAPDHP2, KB-67B5.12, RP11-196I18.3, RPL3P8, RP11-832N8.1, SERINC4, ZSCAN12P1, RPL7AP64, YOD1, RP11-124D2.7, C10orf95, FTLP3,
EIF3LP2, CSTL1, UTS2, NSUN6, CENPI, TOPORS, RP11-110J1.2, ZSCAN21, INTS7, CTU2, ZNG1B, HOXA1, KLHL27, OTUD3, LUZP2, ANKAR, FAM86EP, C8orf44, ASGR1, C17orf107, FGF9, FRMPD1, BHLHE22, TESK2, EEF1AKMT1,
RNF8, GLIPR1L2, BCL2L11, CEP57L1, POMK, GBA1LP, PPBP, SPP2, RPL6P27, CLBA1, POC1B, ABHD17B, EXOC6, RP11-804M7.1, GTF2B, SIGLEC7, NAPB, EPC2, KLC3, FRS2, ASCC1, DCAF10, TRIM13, CLCN5, GPATCH3,
PTPRT, METTL2B, IL12RB1, ADRA2B, ZNF548, TNKS2, NDUFC2-KCTD14, ZNF121, NSMCE3, RSPH3, ANKMY1, MIEF2, ZNF829, TTL, ZNF644, CHRNB2, COMMD3-BMI1, AC010886.2, AP5M1, RPL19P14, OSBPL8, RALGAPA1, ZNF277, CTR9, WDR59,
UMPS, LRPPRC, SLC2A13, ELP3, NAMPTP1, L3MBTL4, BRIX1, CEP295, DNTTIP2, TRUB1, ADAT1, SESN1, ELP4, HSPBAP1, BMAL2, RAB3GAP2, RPA3, SAMTOR, PPARGC1B, HMGN5, PALS2, DCTN5, CSNK2A3, MTND5P11, PIGB,
PIGV, TEX2, ANAPC1, PDZK1, RBM15, MCUB, PDCL3, C16orf89, NUTM2D, CFAP68, LINC02693, PSMG1, PARD3, MOB1B, MRPL19, VTA1, CLCN3, USP6NL, IFT22, CC2D2A, AP4M1, POU5F2, KLHL9, MCAT, SUDS3,
SLC25A32, POFUT4, GLCE, PRR14L, AHR, POC1B-GALNT4, C3orf70, TXNDC9, AHCYL2, NUDCD2, FBH1, H2AC18, RP5-862P8.2, RB1CC1, ZC2HC1A, CTBS, SELENOK, DNM1P46, MANEA, TUBB1, TMEM167A, CCSER2, RAB27B, RBM12B, ZNF226,
FOXJ2, RPSAP48, KAT14, NLN, RPRD1A, SLC33A1, CAPN7, SUPT20H, MITF, ZNF451, RFC1, TSNARE1, XTBD1, INO80, C1orf216, CRIPT, RAB29, USP32, C5orf24, ZNF320, TNFAIP8, SNRNP35, TCTN1, CLTC, RRP1B,
TRAPPC6B, HEATR1, MAGEH1, EIF2AK4, ATP11B, MTMR2, LNPK, EXOC4, DERL2, ALG10B, TOGARAM2, NBN, FNIP1, DCAF1, SYMPK, TNKS, DCTN4, EXOC5, P2RY13, NUP50, EPB41L5, SUCO, RUNX1, PIK3C2A, SLC25A46,
NEUROD2, TRPM7, GREB1, MIB1, TRAPPC14, PEX11B, PSMD12, ARPIN-AP3S2, ZYG11B, SNX6, VPS35, STAG1, ANP32A, NFKBIE, ZNF518A, USP25, RANBP2, RPS6KA1, CDK14, NUP98, APPBP2, MAPK1IP1L, S1PR3, NRAS, MAPK1,
ACAP2, TGFBRAP1, TRIP4, PRKAA1, CLEC12A, DNAJC17, CHMP7, TXNDC16, SLC35B1, HECTD1, PLAG1, ITGA2B, SKIC3, TIAM1, KIFBP, RAB8B, H2BC9, REST, FAM8A1, FBXO28, LACTB, G3BP1, PTPN13, WHAMM, APC,
UBE2Q2P1, C19orf25, INTS2, HGH1, RAB3D, KIAA1586, ASXL2, TENT5C, LMBRD2, IBTK, ZNF571, CTNS, PTAR1, SP100, C2orf92, SLC4A7, USP38, KCTD7, ZNG1A, AIMP2, RIC1, UHMK1, LDLRAD3, TRAPPC8, LAMC2

Transcription factor: ZNF518B (zinc finger protein 518B)
